# Neuromuscular Diseases

Organism: Homo sapiens
Source: Harmonizome dataset HuGE Navigator Gene-Phenotype Associations
Set type: phenotype
Association: gene-phenotype associations by automated GWAS curation
Measurement: genetic association by text-mining

Genes (13):
- DES (desmin)
- TPM1 (tropomyosin 1)
- DMD (dystrophin)
- SCN5A (sodium voltage-gated channel alpha subunit 5)
- TRL-TAG1-1 (tRNA-Leu (anticodon TAG) 1-1)
- LMNA (lamin A/C)
- MYH7 (myosin heavy chain 7)
- DMPK (DM1 protein kinase)
- TNNI3 (troponin I3, cardiac type)
- ATXN3 (ataxin 3)
- AMPD1 (adenosine monophosphate deaminase 1)
- TNNT2 (troponin T2, cardiac type)
- SGCB (sarcoglycan beta)
